positive regulation of B cell activation (GO:0050871)
Homo sapiens, miEAA, GO Annotations indirect mature

microRNAs (91):
hsa-let-7a-5p, hsa-let-7c-5p, hsa-let-7f-5p, hsa-miR-1-3p, hsa-miR-106a-5p, hsa-miR-107, hsa-miR-10a-5p, hsa-miR-1180-3p, hsa-miR-122-5p, hsa-miR-124-3p, hsa-miR-125a-3p, hsa-miR-1305, hsa-miR-136-5p, hsa-miR-142-3p, hsa-miR-142-5p, hsa-miR-146a-5p, hsa-miR-146b-5p, hsa-miR-149-5p, hsa-miR-155-5p, hsa-miR-1914-5p, hsa-miR-192-5p, hsa-miR-19a-3p, hsa-miR-19b-3p, hsa-miR-203a-3p, hsa-miR-215-5p,
hsa-miR-218-5p, hsa-miR-223-3p, hsa-miR-24-3p, hsa-miR-26a-5p, hsa-miR-3163, hsa-miR-3182, hsa-miR-320a-3p, hsa-miR-320b, hsa-miR-320c, hsa-miR-329-3p, hsa-miR-335-3p, hsa-miR-335-5p, hsa-miR-340-5p, hsa-miR-3609, hsa-miR-362-3p, hsa-miR-365a-3p, hsa-miR-3941, hsa-miR-4303, hsa-miR-451a, hsa-miR-4682, hsa-miR-4775, hsa-miR-4795-3p, hsa-miR-548a-5p, hsa-miR-548ab, hsa-miR-548ad-5p,
hsa-miR-548ae-5p, hsa-miR-548ah-5p, hsa-miR-548ak, hsa-miR-548am-5p, hsa-miR-548ap-5p, hsa-miR-548aq-5p, hsa-miR-548ar-5p, hsa-miR-548as-5p, hsa-miR-548au-5p, hsa-miR-548av-5p, hsa-miR-548ay-5p, hsa-miR-548az-5p, hsa-miR-548b-5p, hsa-miR-548bb-5p, hsa-miR-548c-3p, hsa-miR-548c-5p, hsa-miR-548d-5p, hsa-miR-548h-5p, hsa-miR-548i, hsa-miR-548j-5p, hsa-miR-548k, hsa-miR-548l, hsa-miR-548o-5p, hsa-miR-548t-5p, hsa-miR-548w,
hsa-miR-548y, hsa-miR-559, hsa-miR-5590-3p, hsa-miR-5692a, hsa-miR-590-3p, hsa-miR-595, hsa-miR-603, hsa-miR-607, hsa-miR-636, hsa-miR-648, hsa-miR-6800-5p, hsa-miR-6869-5p, hsa-miR-8054, hsa-miR-8485, hsa-miR-9-5p, hsa-miR-98-5p
